microRNA set: transition between fast and slow fiber (GO:0014883)
Species: Mus musculus
Database: miEAA, GO Annotations mature

microRNAs (2):
mmu-miR-208b-3p, mmu-miR-499-5p
